Organism: Homo sapiens
Source: DGIdb

Targets (4):
- AVPR1A (arginine vasopressin receptor 1A): agonist; GuideToPharmacology
- AVPR1B (arginine vasopressin receptor 1B): agonist; GuideToPharmacology
- AVPR2 (arginine vasopressin receptor 2): agonist; GuideToPharmacology
- OXTR (oxytocin receptor): agonist; GuideToPharmacology

Compound: D[LEU4]AVP
